Organism: Homo sapiens
Source: DGIdb

Targets (9):
- ALK (ALK receptor tyrosine kinase): inhibitor; CGI, CIViC, COSMIC, FDA, GuideToPharmacology, JAX-CKB, MyCancerGenome, OncoKB, PharmGKB, TTD
- BRAF (B-Raf proto-oncogene, serine/threonine kinase): JAX-CKB
- CYP3A4 (cytochrome P450 family 3 subfamily A member 4): PharmGKB
- EML4 (EMAP like 4): JAX-CKB
- IDH2 (isocitrate dehydrogenase (NADP(+)) 2): JAX-CKB
- MET (MET proto-oncogene, receptor tyrosine kinase): inhibitor; GuideToPharmacology
- RET (ret proto-oncogene): CIViC, JAX-CKB
- ROS1 (ROS proto-oncogene 1, receptor tyrosine kinase): JAX-CKB
- TP53 (tumor protein p53): JAX-CKB

Compound: ALECTINIB
